pm8
Caenorhabditis elegans, Alliance of Genome Resources curated wild-type expression

eighth pharyngeal muscle cell layer (single cell)

Identifier: WBbt:0004302
Parent terms: is a pharyngeal muscle cell; part of terminal bulb

Genes expressed here (33):
- myrf-1 (Myelin regulatory factor homolog 1, N-terminal): (Nematoda Life Stage, in situ reporter) PMID:21989027
- W08E12.4 (CC domain-containing protein): (Nematoda Life Stage, in situ reporter) PMID:30444224
- gly-11 (Putative polypeptide N-acetylgalactosaminyltransferase 11): (Nematoda Life Stage, in situ reporter) PMID:24098140
- eat-5 (Innexin eat-5): (Nematoda Life Stage, in situ reporter) PMID:19621339
- K05B2.2 (RAB6-interacting golgin;Ras-associating domain-containing protein): (Nematoda Life Stage, in situ reporter) PMID:24098140
- tbx-2 (T-box protein 2): (Nematoda Life Stage, in situ reporter) PMID:17005176
- lev-11 (Levamisole resistant protein 11;Tropomyosin;Tropomyosin isoforms a/b/d/f;Tropomyosin isoforms c/e): (Nematoda Life Stage, in situ reporter) PMID:11676537
- inx-7 (Innexin;Innexin-7): (Nematoda Life Stage, in situ reporter) PMID:19621339
- ref-1 (Regulator of fusion ref-1): (Nematoda Life Stage, in situ reporter) PMID:18410731
- ceh-24 (Homeobox protein ceh-24): (Nematoda Life Stage, in situ reporter) PMID:28244369; (Nematoda Life Stage, in situ reporter) PMID:9425137
- rga-3 (Rho-GAP domain-containing protein): (Nematoda Life Stage, in situ reporter) PMID:11997343
- sap-49 (Splicing factor 3B subunit 4): (Nematoda Life Stage, in situ reporter) PMID:9875223
- cbs-1 (Cystathionine beta-synthase cbs-1): (Nematoda Life Stage, in situ reporter) PMID:22240119
- unc-32 (V-type proton ATPase 116 kDa subunit a 1): (Nematoda Life Stage, in situ reporter) PMID:7581455
- ooc-5 (Torsin-like protein): (Nematoda Life Stage, in situ reporter) PMID:24098140
- cdh-4 (Cadherin-4): (Nematoda Life Stage, in situ reporter) PMID:16480708
- inx-3 (Innexin-3): (Nematoda Life Stage, in situ reporter) PMID:19621339
- inx-20 (Innexin): (Nematoda Life Stage, in situ reporter) PMID:19621339
- inx-9 (Innexin): (Nematoda Life Stage, in situ reporter) PMID:19621339
- lam-3 (Laminin subunit alpha lam-3): (Nematoda Life Stage, in situ reporter) PMID:12783803
- pnc-1 (nicotinamidase): (Nematoda Life Stage, in situ reporter) PMID:24753121
- inx-2 (Innexin-2): (Nematoda Life Stage, in situ reporter) PMID:19621339
- hmgr-1 (3-hydroxy-3-methylglutaryl coenzyme A reductase): (Nematoda Life Stage, in situ reporter) PMID:24918786
- inx-10 (Innexin;Innexin-10): (Nematoda Life Stage, in situ reporter) PMID:19621339
- gly-2 (Alpha-1,6-mannosylglycoprotein 6-beta-N-acetylglucosaminyltransferase): (Nematoda Life Stage, in situ reporter) PMID:11937505
- unc-129 (BMP-like protein unc-129): (Nematoda Life Stage, in situ reporter) PMID:9685266
- aff-1 (Cell fusion protein aff-1): (Nematoda Life Stage, in situ reporter) PMID:18410731
- let-60 (Ras protein let-60): (Nematoda Life Stage, in situ reporter) PMID:9533963
- inx-8 (Innexin-8): (Nematoda Life Stage, in situ reporter) PMID:19621339
- idpp-12 (Intrinsically Disordered Protein, expressed in Pharynx): (Nematoda Life Stage, in situ reporter) PMID:30444224
- inx-11 (Innexin;Innexin-11): (Nematoda Life Stage, in situ reporter) PMID:19621339
- pezo-1 (Piezo-type mechanosensitive ion channel component 1): (Nematoda Life Stage, in situ reporter) PMID:35100363
- pax-1 (Paired box protein 1 homolog): (Nematoda Life Stage, in situ reporter) PMID:24039608; (Nematoda Life Stage, in situ reporter) PMID:20714352
